Set: Bone Marrow Failure Syndromes
Species: Homo sapiens
Database: Harmonizome dataset DisGeNET Gene-Disease Associations
Link: https://www.disgenet.org/browser/0/1/0/C2931245
Set type: disease
Association: gene-disease associations curated from genetic association studies
Measurement: genetic association by data aggregation from genome-wide association and other genetic association studies

Genes (40):
CXCR3, CCR6, CCR2, CCL20, KIR3DL2, KIR2DS1, CSF2, CSF3, ERCC6L2, KLRC4-KLRK1, KIR3DL1, WT1, TINF2, CCL2, SHQ1, TP53, DKC1, PRDM8, FANCD2, CTC1, ELANE, HP, TERT, RPS19, CXCL10,
TET2, SRP72, YWHAE, S100A8, IFNG, GATA2, PIGA, SF3B1, PAFAH1B1, ASXL1, GEM, KLRK1, DNAJC21, RPS28, MPL
